Organism: Homo sapiens
Source: Harmonizome dataset COMPARTMENTS Text-mining Protein Localization Evidence Scores
Set type: cellular component
Association: protein-cellular component associations from automated text-mining of biomedical literature
Measurement: association by text-mining

Genes (8):
CRB1, NCR3, TNFRSF14, SH3GL2, DNAJC5, CASK, BSG, EPS15

Gene set: capitate projection
Simple or compound process of epithelial glial cells with a spherical head that inserts into photoreceptor axons. Capitate projections have only been observed in Brachycera (flies). (Gene Ontology, GO_0097387)
